Relations of Homo sapiens ATP4A in curated interaction databases, through Pathway Commons

ATP4A interacts with ACSL1 (BioGRID) [PMID 17255364]; AGR2 (BioGRID) [PMID 17255364]; AHNAK (BioGRID) [PMID 17255364]; AIRE (BioGRID) [PMID 17255364]; ANXA1 (BioGRID) [PMID 17255364]; ANXA11 (BioGRID) [PMID 17255364]; ANXA2 (BioGRID) [PMID 17255364]; ANXA6 (BioGRID) [PMID 17255364]; ANXA7 (BioGRID) [PMID 17255364]; AOC3 (BioGRID) [PMID 17255364]; APBB1 (IntAct) [PMID 24284412]; APOA1 (BioGRID) [PMID 17255364]; APOH (BioGRID) [PMID 17255364]; ARL6IP5 (BioGRID) [PMID 17255364]; ARMC1 (IntAct/BioGRID) [PMID 26186194, 28514442, 33961781]; ATP1A1 (BioGRID) [PMID 17255364]; ATP1A3 (BioGRID) [PMID 33961781]; ATP1B1 (BioGRID) [PMID 17255364, 33961781]; ATP4B (BioGRID) [PMID 17255364]; ATP6V1A (BioGRID) [PMID 17255364]; BCAP31 (BioGRID) [PMID 17255364]; BSG (BioGRID) [PMID 17255364]; CA9 (BioGRID) [PMID 17255364]; CAV1 (BioGRID) [PMID 17255364]; CBLIF (BioGRID) [PMID 17255364].
ATP4A interacts with CD163 (BioGRID) [PMID 17255364]; CDCA8 (IntAct/BioGRID) [PMID 26186194, 28514442, 33961781]; CLK1 (BioGRID) [PMID 26167880]; CLTC (BioGRID) [PMID 17255364]; CPD (BioGRID) [PMID 17255364]; CTNND1 (BioGRID) [PMID 17255364]; DGUOK (IntAct/BioGRID) [PMID 26186194, 28514442, 33961781]; DNAAF2 (IntAct/BioGRID) [PMID 26186194, 28514442, 33961781]; EPHX1 (BioGRID) [PMID 17255364]; ERO1B (IntAct/BioGRID) [PMID 26186194, 28514442, 33961781]; FAF2 (BioGRID) [PMID 26389662]; FAM3B (BioGRID) [PMID 17255364]; FAM3C (BioGRID) [PMID 17255364]; GANAB (BioGRID) [PMID 17255364]; GNAI1 (BioGRID) [PMID 17255364]; GNAI2 (BioGRID) [PMID 17255364]; GNAQ (BioGRID) [PMID 17255364]; GNG2 (BioGRID) [PMID 17255364]; GPM6A (BioGRID) [PMID 33961781]; HAX1 (IntAct/BioGRID) [PMID 26186194, 28514442, 33961781]; HERC2 (BioGRID) [PMID 25476789]; HEXIM1 (BioGRID) [PMID 29845934]; HSD3B2 (BioGRID) [PMID 17255364]; KBTBD4 (BioGRID) [PMID 33417871]; KCNE2 (BioGRID) [PMID 17255364].
ATP4A interacts with KCNQ1 (BioGRID) [PMID 17255364]; KLK8 (IntAct/BioGRID) [PMID 26186194, 28514442, 33961781]; LGALS3BP (BioGRID) [PMID 17255364]; LGR4 (BioGRID) [PMID 24639526]; LIPC (IntAct/BioGRID) [PMID 28514442, 33961781]; LIPF (BioGRID) [PMID 17255364]; LMAN2 (BioGRID) [PMID 17255364]; LSS (BioGRID) [PMID 17255364]; M6PR (BioGRID) [PMID 17255364]; MAL2 (BioGRID) [PMID 17255364]; MRC1 (BioGRID) [PMID 17255364]; NAPA (BioGRID) [PMID 17255364]; NUFIP1 (IntAct/BioGRID) [PMID 26186194, 28514442, 33961781]; PGC (BioGRID) [PMID 17255364]; PSCA (BioGRID) [PMID 17255364]; PTPN1 (BioGRID) [PMID 17255364]; RAB10 (BioGRID) [PMID 17255364]; RAB11A (BioGRID) [PMID 17255364]; RAB11B (BioGRID) [PMID 17255364]; RAB1A (BioGRID) [PMID 17255364]; RAB25 (BioGRID) [PMID 17255364]; RAB5C (BioGRID) [PMID 17255364]; RAB7A (BioGRID) [PMID 34432599]; RRP7A (IntAct/BioGRID) [PMID 26186194, 28514442, 33961781]; SCAMP2 (BioGRID) [PMID 17255364].
ATP4A interacts with SCAMP3 (BioGRID) [PMID 17255364]; SCARB2 (BioGRID) [PMID 17255364]; SEC22B (BioGRID) [PMID 17255364]; SKP2 (BioGRID) [PMID 34237211]; SLC12A2 (BioGRID) [PMID 17255364]; SLC26A9 (BioGRID) [PMID 17255364]; STX12 (BioGRID) [PMID 17255364]; STX3 (BioGRID) [PMID 17255364]; STX7 (BioGRID) [PMID 17255364]; SYNGR2 (BioGRID) [PMID 17255364]; SYPL1 (BioGRID) [PMID 17255364]; TFR2 (BioGRID) [PMID 17255364]; TMEM41B (BioGRID) [PMID 30352685]; TNIP1 (BioGRID) [PMID 36898370]; TPRA1 (BioGRID) [PMID 17255364]; UBXN8 (BioGRID) [PMID 26389662]; UFL1 (BioGRID) [PMID 32545848]; VAMP1 (BioGRID) [PMID 17255364]; VAMP2 (BioGRID) [PMID 17255364]; VAMP3 (BioGRID) [PMID 17255364]; VAMP5 (BioGRID) [PMID 17255364]; VAMP8 (BioGRID) [PMID 17255364]; VAT1 (BioGRID) [PMID 17255364].
ATP4A is affected by magnesium ion (IntAct) [PMID 14681455, 19064992].
ATP4A is in a complex with ATP4B (IntAct/CORUM) [PMID 14681455, 17255364, 19064992].